Organism: Homo sapiens
Source: miEAA, GO Annotations indirect mature

microRNAs (528):
hsa-miR-3938, hsa-miR-6873-3p, hsa-miR-4437, hsa-miR-205-3p, hsa-miR-34a-5p, hsa-miR-4463, hsa-miR-1286, hsa-miR-197-3p, hsa-miR-4478, hsa-miR-374a-5p, hsa-miR-6511b-5p, hsa-miR-665, hsa-miR-6769a-5p, hsa-miR-1252-5p, hsa-miR-1273h-5p, hsa-miR-6833-3p, hsa-miR-3170, hsa-miR-615-3p, hsa-miR-6855-5p, hsa-miR-6880-5p, hsa-miR-548au-5p, hsa-miR-4753-5p, hsa-miR-6809-3p, hsa-miR-17-5p, hsa-miR-670-3p,
hsa-miR-519c-3p, hsa-miR-8485, hsa-miR-4740-3p, hsa-miR-548am-5p, hsa-miR-4696, hsa-miR-623, hsa-miR-559, hsa-miR-7978, hsa-miR-5006-3p, hsa-miR-5011-3p, hsa-miR-519d-3p, hsa-miR-1289, hsa-miR-548c-5p, hsa-miR-588, hsa-miR-510-5p, hsa-miR-181b-5p, hsa-miR-6129, hsa-miR-188-3p, hsa-miR-4739, hsa-miR-4649-3p, hsa-miR-1206, hsa-miR-218-5p, hsa-miR-660-3p, hsa-miR-92b-3p, hsa-miR-4701-3p,
hsa-miR-6731-3p, hsa-miR-6883-5p, hsa-miR-193b-3p, hsa-let-7e-5p, hsa-miR-6823-5p, hsa-miR-1911-5p, hsa-miR-548c-3p, hsa-miR-4298, hsa-miR-613, hsa-miR-4469, hsa-miR-6867-3p, hsa-miR-6890-5p, hsa-miR-6756-5p, hsa-miR-145-3p, hsa-miR-92a-3p, hsa-miR-1228-3p, hsa-miR-3074-3p, hsa-miR-128-3p, hsa-miR-4446-5p, hsa-miR-4735-3p, hsa-miR-3158-5p, hsa-miR-520f-3p, hsa-miR-4666b, hsa-miR-548ae-5p, hsa-miR-4768-3p,
hsa-miR-6777-3p, hsa-miR-548av-5p, hsa-miR-4510, hsa-miR-6832-5p, hsa-miR-34a-3p, hsa-miR-4784, hsa-miR-1262, hsa-miR-3928-3p, hsa-miR-342-5p, hsa-miR-6077, hsa-miR-26a-5p, hsa-miR-548bb-5p, hsa-miR-5003-3p, hsa-miR-548h-5p, hsa-miR-4441, hsa-miR-548o-5p, hsa-miR-33b-3p, hsa-miR-30a-3p, hsa-miR-5692c, hsa-miR-6783-3p, hsa-miR-6508-5p, hsa-miR-6717-5p, hsa-miR-3689b-3p, hsa-miR-670-5p, hsa-miR-4789-5p,
hsa-miR-4277, hsa-miR-4309, hsa-miR-129-5p, hsa-miR-4685-3p, hsa-miR-133a-3p, hsa-miR-1260a, hsa-miR-1321, hsa-miR-548z, hsa-miR-5094, hsa-miR-3689c, hsa-miR-3675-3p, hsa-miR-93-3p, hsa-miR-146a-5p, hsa-miR-324-3p, hsa-miR-6768-3p, hsa-miR-1302, hsa-miR-377-5p, hsa-let-7b-5p, hsa-miR-4735-5p, hsa-miR-141-3p, hsa-miR-1303, hsa-miR-4276, hsa-miR-27b-3p, hsa-miR-148a-3p, hsa-miR-339-5p,
hsa-miR-6822-5p, hsa-miR-519a-3p, hsa-miR-4768-5p, hsa-miR-499b-5p, hsa-miR-7106-5p, hsa-miR-1304-3p, hsa-miR-3664-3p, hsa-miR-101-5p, hsa-miR-148b-3p, hsa-miR-4780, hsa-miR-4257, hsa-miR-296-3p, hsa-miR-663b, hsa-miR-6780b-5p, hsa-miR-8070, hsa-miR-4648, hsa-miR-340-5p, hsa-miR-4682, hsa-miR-3677-5p, hsa-miR-369-3p, hsa-miR-193b-5p, hsa-miR-1539, hsa-miR-548aj-3p, hsa-miR-644a, hsa-miR-627-3p,
hsa-miR-548w, hsa-miR-3125, hsa-miR-106a-5p, hsa-miR-5088-3p, hsa-miR-8067, hsa-miR-1237-3p, hsa-miR-4742-3p, hsa-miR-6829-3p, hsa-miR-608, hsa-miR-4651, hsa-miR-512-5p, hsa-miR-6722-5p, hsa-miR-3173-3p, hsa-miR-3612, hsa-miR-940, hsa-miR-605-3p, hsa-miR-4302, hsa-miR-502-5p, hsa-miR-190a-3p, hsa-miR-186-5p, hsa-miR-6810-3p, hsa-miR-3663-3p, hsa-miR-548ay-5p, hsa-miR-1271-5p, hsa-miR-3616-5p,
hsa-miR-152-3p, hsa-miR-548p, hsa-miR-6785-5p, hsa-miR-4271, hsa-miR-335-5p, hsa-miR-135b-3p, hsa-miR-4725-3p, hsa-miR-607, hsa-miR-297, hsa-miR-4301, hsa-miR-548ap-5p, hsa-miR-3190-5p, hsa-miR-331-3p, hsa-miR-7110-3p, hsa-miR-7151-5p, hsa-miR-4453, hsa-miR-3613-3p, hsa-miR-877-5p, hsa-miR-6885-3p, hsa-miR-548i, hsa-miR-765, hsa-miR-6780b-3p, hsa-miR-3121-3p, hsa-miR-302c-3p, hsa-miR-3198,
hsa-miR-6762-5p, hsa-miR-6845-3p, hsa-miR-6812-5p, hsa-miR-6801-3p, hsa-miR-769-5p, hsa-miR-7160-5p, hsa-miR-302a-3p, hsa-miR-676-3p, hsa-miR-548ak, hsa-miR-567, hsa-miR-500b-3p, hsa-miR-5787, hsa-miR-6845-5p, hsa-miR-4710, hsa-miR-4538, hsa-miR-7845-5p, hsa-miR-3192-5p, hsa-miR-548ar-5p, hsa-miR-3714, hsa-miR-18a-5p, hsa-miR-6783-5p, hsa-miR-1908-5p, hsa-miR-1266-5p, hsa-miR-6799-5p, hsa-miR-4694-5p,
hsa-miR-4756-5p, hsa-miR-15b-5p, hsa-miR-3681-3p, hsa-miR-601, hsa-miR-5694, hsa-miR-4715-3p, hsa-miR-4435, hsa-miR-6499-3p, hsa-miR-6826-5p, hsa-miR-6742-3p, hsa-miR-374b-5p, hsa-miR-3152-5p, hsa-miR-6733-3p, hsa-miR-4778-5p, hsa-miR-3140-3p, hsa-miR-6808-5p, hsa-miR-6862-3p, hsa-miR-1323, hsa-miR-7847-3p, hsa-miR-4476, hsa-miR-6791-3p, hsa-miR-7113-5p, hsa-miR-5092, hsa-miR-650, hsa-miR-6811-5p,
hsa-miR-500a-3p, hsa-miR-6737-5p, hsa-miR-6741-3p, hsa-miR-1343-3p, hsa-miR-4703-5p, hsa-miR-26b-5p, hsa-miR-4674, hsa-miR-4709-3p, hsa-miR-3934-3p, hsa-miR-888-5p, hsa-miR-4795-5p, hsa-miR-548am-3p, hsa-miR-3179, hsa-miR-8062, hsa-miR-939-3p, hsa-miR-4311, hsa-miR-6847-5p, hsa-miR-4533, hsa-miR-4498, hsa-miR-5692a, hsa-miR-6753-5p, hsa-miR-4505, hsa-miR-6884-5p, hsa-miR-3202, hsa-miR-6127,
hsa-miR-6867-5p, hsa-miR-590-3p, hsa-miR-6750-5p, hsa-miR-5571-5p, hsa-miR-151a-3p, hsa-miR-6851-5p, hsa-miR-4691-3p, hsa-miR-10b-5p, hsa-miR-4701-5p, hsa-miR-6852-5p, hsa-miR-33a-5p, hsa-miR-4752, hsa-miR-548ae-3p, hsa-miR-181d-3p, hsa-miR-16-5p, hsa-miR-33a-3p, hsa-miR-6754-5p, hsa-miR-20b-5p, hsa-miR-7977, hsa-miR-526b-3p, hsa-miR-4664-5p, hsa-miR-4433b-3p, hsa-miR-5692b, hsa-miR-1260b, hsa-miR-98-5p,
hsa-miR-2355-3p, hsa-miR-6516-3p, hsa-miR-5690, hsa-miR-6866-5p, hsa-miR-548d-5p, hsa-miR-4485-5p, hsa-miR-135a-5p, hsa-miR-429, hsa-miR-4640-5p, hsa-miR-4789-3p, hsa-miR-6130, hsa-miR-503-3p, hsa-miR-4803, hsa-miR-3689d, hsa-miR-4511, hsa-miR-6830-3p, hsa-miR-6868-3p, hsa-miR-93-5p, hsa-miR-1249-5p, hsa-miR-485-5p, hsa-miR-6797-5p, hsa-miR-103a-3p, hsa-miR-411-5p, hsa-miR-431-5p, hsa-miR-6083,
hsa-miR-766-5p, hsa-miR-27a-3p, hsa-miR-32-5p, hsa-miR-4755-5p, hsa-miR-6844, hsa-miR-10a-5p, hsa-miR-548as-5p, hsa-miR-548o-3p, hsa-miR-3915, hsa-miR-885-5p, hsa-miR-6748-5p, hsa-miR-216a-3p, hsa-miR-4733-5p, hsa-miR-3689a-3p, hsa-miR-205-5p, hsa-miR-3156-3p, hsa-miR-6086, hsa-miR-1236-3p, hsa-miR-324-5p, hsa-miR-552-3p, hsa-miR-4700-3p, hsa-miR-3154, hsa-miR-6870-3p, hsa-miR-6833-5p, hsa-miR-3190-3p,
hsa-miR-124-3p, hsa-miR-5196-5p, hsa-miR-6869-5p, hsa-miR-606, hsa-miR-24-3p, hsa-miR-4286, hsa-miR-192-5p, hsa-miR-548s, hsa-miR-183-5p, hsa-miR-762, hsa-miR-3135b, hsa-miR-135b-5p, hsa-miR-4747-5p, hsa-miR-367-3p, hsa-miR-6134, hsa-miR-149-3p, hsa-miR-548d-3p, hsa-miR-511-5p, hsa-miR-4433a-3p, hsa-miR-9-5p, hsa-miR-1247-3p, hsa-miR-466, hsa-miR-6841-3p, hsa-miR-23a-5p, hsa-miR-363-3p,
hsa-miR-449b-3p, hsa-miR-873-5p, hsa-miR-511-3p, hsa-miR-548ad-5p, hsa-miR-633, hsa-miR-1255b-2-3p, hsa-miR-96-5p, hsa-miR-1470, hsa-miR-4726-5p, hsa-miR-6819-5p, hsa-miR-5001-5p, hsa-miR-744-5p, hsa-miR-6779-5p, hsa-miR-6769b-5p, hsa-miR-6836-3p, hsa-miR-6893-5p, hsa-miR-300, hsa-miR-4695-5p, hsa-miR-4289, hsa-miR-548ac, hsa-miR-584-3p, hsa-miR-3194-5p, hsa-miR-4772-3p, hsa-miR-320a-3p, hsa-miR-1827,
hsa-miR-199a-3p, hsa-miR-4270, hsa-miR-576-5p, hsa-miR-6781-5p, hsa-miR-519b-3p, hsa-miR-593-3p, hsa-miR-3064-3p, hsa-miR-30e-3p, hsa-miR-6766-5p, hsa-miR-1911-3p, hsa-miR-4294, hsa-miR-19a-3p, hsa-miR-342-3p, hsa-miR-548x-3p, hsa-miR-191-5p, hsa-miR-4684-5p, hsa-miR-3121-5p, hsa-miR-3157-5p, hsa-miR-6875-3p, hsa-miR-30d-3p, hsa-miR-4802-3p, hsa-miR-548k, hsa-miR-484, hsa-miR-548j-5p, hsa-miR-3150b-3p,
hsa-miR-20a-5p, hsa-miR-4722-5p, hsa-miR-199a-5p, hsa-miR-3667-3p, hsa-miR-5582-3p, hsa-miR-6516-5p, hsa-miR-4728-5p, hsa-miR-3674, hsa-miR-193a-3p, hsa-miR-30b-3p, hsa-miR-3124-3p, hsa-miR-548ab, hsa-miR-6824-5p, hsa-miR-6895-3p, hsa-miR-3187-3p, hsa-miR-5699-3p, hsa-miR-383-5p, hsa-miR-3942-5p, hsa-miR-4452, hsa-miR-654-3p, hsa-miR-3686, hsa-miR-4287, hsa-miR-23b-5p, hsa-miR-7844-5p, hsa-miR-4284,
hsa-miR-4499, hsa-miR-106b-5p, hsa-miR-4537, hsa-miR-302f, hsa-miR-6891-5p, hsa-miR-21-5p, hsa-miR-924, hsa-miR-4518, hsa-miR-30a-5p, hsa-miR-3916, hsa-miR-15a-5p, hsa-miR-29b-3p, hsa-miR-6876-5p, hsa-miR-6780a-5p, hsa-miR-642a-5p, hsa-miR-33b-5p, hsa-miR-548y, hsa-miR-6736-3p, hsa-miR-4421, hsa-miR-6133, hsa-miR-221-3p, hsa-miR-2681-3p, hsa-miR-6747-5p, hsa-miR-122-3p, hsa-miR-4492,
hsa-miR-4695-3p, hsa-miR-548bb-3p, hsa-miR-548j-3p, hsa-miR-548ah-3p, hsa-miR-548a-5p, hsa-miR-624-5p, hsa-miR-25-3p, hsa-miR-4643, hsa-miR-7113-3p, hsa-miR-183-3p, hsa-miR-6771-3p, hsa-miR-548h-3p, hsa-miR-7156-3p, hsa-miR-3929, hsa-miR-573, hsa-miR-1182, hsa-miR-1281, hsa-miR-6732-3p, hsa-miR-381-3p, hsa-miR-548aq-5p, hsa-miR-8054, hsa-miR-196a-5p, hsa-miR-1248, hsa-miR-577, hsa-miR-148a-5p,
hsa-miR-497-3p, hsa-miR-6890-3p, hsa-miR-6859-5p, hsa-miR-6784-3p, hsa-miR-455-3p, hsa-miR-125a-3p, hsa-miR-1305, hsa-miR-548l, hsa-miR-18b-5p, hsa-miR-6817-3p, hsa-miR-8053, hsa-miR-548aq-3p, hsa-miR-8064, hsa-miR-195-5p, hsa-miR-6758-5p, hsa-miR-6736-5p, hsa-miR-5584-5p, hsa-miR-7-5p, hsa-miR-548b-5p, hsa-miR-558, hsa-miR-8077, hsa-miR-215-5p, hsa-miR-6818-3p, hsa-miR-636, hsa-miR-4667-3p,
hsa-miR-377-3p, hsa-miR-498-5p, hsa-miR-4755-3p

microRNA set: cholesterol metabolic process (GO:0008203)
